Compound: cligosiban
Species: Homo sapiens
Database: Probes & Drugs

Targets (6):
- AVPR1A (arginine vasopressin receptor 1A): inhibitor; cellular pActivity 5.95
- AVPR2 (arginine vasopressin receptor 2): cellular pActivity 5.7
- GHSR (growth hormone secretagogue receptor): biochemical pActivity 5.36
- OPRK1 (opioid receptor kappa 1): biochemical pActivity 5.52
- OXTR (oxytocin receptor): inhibitor, antagonist; biochemical pActivity 8.02; cellular pActivity 7.42
- TACR1 (tachykinin receptor 1): biochemical pActivity 5.19
